Set: 18778486-Table2a
Species: Homo sapiens
Database: Harmonizome dataset GeneSigDB Published Gene Signatures
Study: PMID:18778486
Link: http://genesigdb.org/genesigdb/signaturedetail.jsp?signatureId=18778486-Table2a
Set type: PubMedID
Association: gene-PubMedID associations by PubMedID of publication reporting gene signature
Measurement: association by data aggregation

Genes (31):
ADA AFG2A AKAP19 BCAT1 CCNB1IP1 COMMD9 CPS1 DNAJC25-GNG10 E2F2 F2 GGH GIT2 HPS5 KCNAB2 MIIP MRTO4 MTERF1 MYO1G NPM3 PIR PLEKHM2 PRPS1L1 RAB23 RCN1 SALL4
SEMA4D SERPINB9 SLC35B4 SPDL1 TM4SF5 TRPV2
